Gene list: Human parechovirus 8 2A
Species: Homo sapiens
Database: Enrichr library Virus-Host PPI P-HIPSTer 2020
Set type: human proteins that interact, or are predicted to interact, with a virus or viral protein
Resource: http://phipster.org/

Genes (9):
- ATM (ATM serine/threonine kinase)
- BAG3 (BAG cochaperone 3)
- FN1 (fibronectin 1)
- GRB2 (growth factor receptor bound protein 2)
- ITGA4 (integrin subunit alpha 4)
- SRC (SRC proto-oncogene, non-receptor tyrosine kinase)
- STAT1 (signal transducer and activator of transcription 1)
- STAT3 (signal transducer and activator of transcription 3)
- TUBB (tubulin beta class I)
